protein localization to CENP-A containing chromatin
Homo sapiens, Gene Ontology annotations

Any process in which a protein is transported to, or maintained at, CENP-A containing chromatin.

Identifier: GO:0061644
Parent terms: is a protein localization to chromatin; is a protein localization to chromosome, centromeric region
Aspect: biological process
Evidence codes: NAS non-traceable author statement

Genes annotated directly (4):
- H2BC11 (H2B clustered histone 11): involved in, NAS PMID:21743476
- H4C1 (H4 clustered histone 1): involved in, NAS PMID:21743476
- CENPA (centromere protein A): involved in, NAS PMID:21743476
- H2AC4 (H2A clustered histone 4): involved in, NAS PMID:21743476

Complexes and other annotated entities (1):
- CENP-A nucleosome complex: involved in, NAS PMID:21743476
